CARF (calcium responsive transcription factor)
Homo sapiens, ChEA3 tissue library, brain

Content: genes co-expressed with the factor in samples of this tissue

Co-expressed genes (300):
CHD9, ANKRD36BP2, ASTN2, KPNA5, RABGAP1L, ATP10B, KCNE4, DST, CAPS2, PPP1R9A, VPS13C, SULT1B1, VPS13B, ZNF638, BLOC1S6, WDPCP, HTN1, PCDH9, RB1CC1, ABCC9, AL023806.1, TMEM182, FAM171B, HTN3, TBC1D8B,
TMEM45A, CFAP54, TMEM212, FRYL, PTPN4, CYSLTR1, MAP2, SEPTIN7, RGPD6, ADGRB3, FAM241A, CFAP69, ARHGAP5, ATM, RP11-153M7.3, CFLAR, ARHGAP15, AKR1B15, SHISA9, DMD, ZNF483, DNAH7, MACF1, TIGD1, FTO,
ANKRD36C, LDHAL6CP, RPAP2, ANKRD28, DMXL2, TRPM7, NEDD4, ZBTB37, FRK, ERVW-1, GADL1, RALGAPA1, VCPIP1, CPLANE1, KCNV1, HERC1, SHC4, WDFY3, CPEB4, ASPA, OGT, NBEA, PUS7L, NHLRC3, ATP9B,
PHC3, GPHB5, REXO1L1P, KLHL24, MATR3, ARAP2, TAOK1, FUT9, ZSCAN30, ASB3, RASEF, DDX6, BIRC6, FSIP2, KYNU, CSRNP3, MORC4, DPY19L2P2, NF1, DOCK4, UBE3A, ANK2, DPY19L2, GRIA2, PIK3C3,
MYCBP2, DGKE, AGO3, ZMYM2, EIF4E, PCM1, LRRC7, MIPOL1, SNX13, PCMTD1, ZYG11B, SLC16A7, NTRK3, DNAJC10, RDH16, BRAF, UBR2, ACOT11, N4BP2L2, ODF2L, RAPGEF2, UGGT2, EYS, LRP1B, TCAF2,
AKT3, APC, PEG3, CCDC88A, IL1RAPL1, ZC3H11D, SMG1, NAV3, ROBO2, ACSM2A, UBR3, SCN1A, C8orf34, JMJD1C, RIF1, ZNF572, TULP4, DZIP3, MCF2L2, OPHN1, BLTP1, WDR17, TPH2, CCDC125, ABCA5,
CDC42BPA, ASH1L, CSMD3, CDKL5, CLASP2, SFT2D2, SECISBP2L, PRKCA, ALPK1, RELCH, LRRTM4, BAZ2B, AKAP11, APOL4, STON2, SUB1, ATP2B1, CACNB2, NRXN1, CLN5, RUFY3, PTEN, TRIP11, CSNK1A1, AKAP6,
PPP1R12A, CCDC7, MYO9A, AP002962.1, ABCA9, SESN3, FAT3, KMT2C, XAF1, LYST, FNIP1, TNIK, SMG1P1, ZDHHC21, SLC8A1, VPS41, MRTFB, TCF4, SPATA6L, USP34, VPS13A, HECTD1, ERBIN, RAPGEF6, PAK3,
RP11-568K15.1, MON2, ARHGAP21, GUCY1A2, ACVR1C, TTN, DNAJB14, NALCN, REV3L, PLD1, PPIP5K2, USP33, NBAS, REPS2, ABCA6, EPHA6, SPAG9, B4GALNT2, ANKRD36, HTRA4, TRAPPC3L, LRIG2, TRIM2, DGKI, GCC2,
NFAT5, AC008072.1, MAGI2, DOCK7, FAM228B, ATP8A1, LRP12, HACE1, ORC4, ZNF417, PATE4, PHLPP2, ZBTB41, ZNF292, BMPR2, MDGA2, EFCAB6, PARP15, AC125634.1, MPDZ, PHIP, ZFYVE16, SLC30A2, SOD2, SAMD12,
OGA, CHL1, ZBTB20, ADAMTSL3, ZNF37BP, ZNF460, MMP16, CAMSAP2, CDK17, MYORG, CLIP4, USP9Y, FBXO15, DOCK10, DENND4A, HOMER1, NRSN1, SMIM14, NOS1, NNT, DOP1A, RP11-749H20.3, MCTP2, ARHGEF12, ADAM32,
POTEC, SLC12A2, PJA2, TBCK, WHAMMP2, SOX6, ADGRL3, OLA1P3, GALR1, RUFY2, CACNB4, PPM1A, DLG2, CCDC144A, ZEB2, FBXL20, HECW2, MED12L, GPR155, PTPRG, CEP350, REL, SLFN12L, NAPG, ANKRD12
